Phenotype: Cupped metaphyses of hand bones
Species: Homo sapiens
Database: Human Phenotype Ontology gene annotations
Identifier: HP:0004273
Synonyms: Cupped metaphysis of hand bones; Cupped wide portion of hand bones
Parent terms: is a Abnormal hand metaphysis morphology

Genes with this phenotype in their diseases (1):
- PHEX (phosphate regulating endopeptidase X-linked): X-linked dominant hypophosphatemic rickets (OMIM:307800, 1/1)
